CP
Homo sapiens, Harmonizome dataset Pathway Commons Protein-Protein Interactions

ceruloplasmin (ferroxidase). The protein encoded by this gene is a metalloprotein that binds most of the copper in plasma and is involved in the peroxidation of Fe(II)transferrin to Fe(III) transferrin. Mutations in this gene cause aceruloplasminemia, which results in iron accumulation and tissue damage, and is associated with diabetes and neurologic abnormalities. Two transcript variants, one protein-coding and the other not protein-coding, have been found for this gene. [provided by RefSeq, Feb 2012] (NCBI Entrez Gene Database, 1356)

Link: http://www.ncbi.nlm.nih.gov/gene/1356
Set type: interacting protein
Association: protein-protein associations from low-throughput or high-throughput protein-protein interaction data
Measurement: association by data aggregation

Genes (142):
A1BG A2M ABCA6 ADRA1B AHSG ALB AMBP AOAH APCS APOA1 APOA2 APOA4 APOC1 APOC2 APOC3 APOE APOM ARMC2 ASPM ATP7A BTRC C1QA C1QC C1R C1S
C3 C4A C4BPA C4BPB C6 C9 CD5L CDH12 CFB CFH CLU CNMD COL6A6 CTR9 DNA2 DNTT DUOX1 ELN EPRS1 EPYC ERVK-10 F2 FAM169A FASN FGA
FGB FGFR1 FGG FN1 GAST GC GCC2 HBA2 HP HPR HRG ICAM4 IGFALS IGHG1 IGHG2 IGKC IGLC1 IGLC2 IGLL1 IGLL5 ITIH1 ITIH2 ITIH4 KIAA0753 KIRREL1
KLC1 KLK3 KNG1 KRT1 KRT10 KRT14 KRT16 KRT5 KRT6A KRT7 KRT9 LBP LTBP4 LTF LUM MACF1 MOCOS MPO NLRP1 NUP214 OPTN OR8D2 ORM2 PAPPA PDE4B
PDPK1 PLG PNMA2 PON1 PON3 PROC PROS1 PTPN5 QDPR QTRT2 RAD21 RFX7 ROBO3 RRP1B RTKN2 SAA2 SAA4 SACK1C SAFB2 SCAF1 SERPINA1 SERPIND1 SERTAD3 SETDB2 SETX
SHBG SLC40A1 SLC48A1 SLC6A9 SMPDL3A SPEF2 SPTLC2 TF TGM4 TNS3 TRIM33 TTN TTR TXNDC2 UBC UBE2L3 VTN
